TG(20:4(5Z,8Z,11Z,14Z)/18:3(9Z,12Z,15Z)/20:5(5Z,8Z,11Z,14Z,17Z))
Homo sapiens, Harmonizome dataset HMDB Metabolites of Enzymes

Link: http://www.hmdb.ca/metabolites/HMDB54272
Set type: metabolite
Association: protein-metabolite associations by manual literature curation
Measurement: association by literature curation

Genes (34):
- SLC27A1 (solute carrier family 27 member 1)
- APOA4 (apolipoprotein A4)
- CD36 (CD36 molecule (CD36 blood group))
- DGAT2 (diacylglycerol O-acyltransferase 2)
- CEL (carboxyl ester lipase)
- APOA1 (apolipoprotein A1)
- PNLIPRP1 (pancreatic lipase related protein 1)
- PNPLA3 (patatin like domain 3, 1-acylglycerol-3-phosphate O-acyltransferase)
- DGAT1 (diacylglycerol O-acyltransferase 1)
- P4HB (prolyl 4-hydroxylase subunit beta)
- APOB (apolipoprotein B)
- LIPE (lipase E, hormone sensitive type)
- PLB1 (phospholipase B1)
- APOE (apolipoprotein E)
- CETP (cholesteryl ester transfer protein)
- MOGAT2 (monoacylglycerol O-acyltransferase 2)
- PNLIP (pancreatic lipase)
- MGLL (monoglyceride lipase)
- CPT1B (carnitine palmitoyltransferase 1B)
- CPT1A (carnitine palmitoyltransferase 1A)
- MTTP (microsomal triglyceride transfer protein)
- LPL (lipoprotein lipase)
- LIPF (lipase F, gastric type)
- CES1 (carboxylesterase 1)
- LIPA (lipase A, lysosomal acid type)
- MOGAT3 (monoacylglycerol O-acyltransferase 3)
- LIPC (lipase C, hepatic type)
- APOC3 (apolipoprotein C3)
- LIPG (lipase G, endothelial type)
- PNPLA4 (patatin like domain 4, phospholipase and triacylglycerol lipase)
- PNLIPRP2 (pancreatic lipase related protein 2 (gene/pseudogene))
- CPT2 (carnitine palmitoyltransferase 2)
- APOA5 (apolipoprotein A5)
- MOGAT1 (monoacylglycerol O-acyltransferase 1)
